# sucralfate

Organism: Homo sapiens
Source: Probes & Drugs

Targets (6):
- EGF (epidermal growth factor): inducer
- FGA (fibrinogen alpha chain): binding agent
- FGB (fibrinogen beta chain): binding agent
- FGF2 (fibroblast growth factor 2): inducer, agonist
- FGG (fibrinogen gamma chain): binding agent
- PGA5 (pepsinogen A5): inhibitor
